increased replicative lifespan
Schizosaccharomyces pombe, PomBase single-locus phenotype annotations

A cell population phenotype in which the replicative lifespan of a cell population, i.e. the number of divisions cells in the population undergo before death, is higher than normal.

Identifier: FYPO:0005940
Synonyms: increased cell population replicative lifespan; increased population replicative lifespan
Parent terms: is a cell population phenotype; is a abnormal phenotype

Genes whose perturbation gives this phenotype (1):
- sir2 (histone deacetylase, Sirtuin family, NAD-dependent Sir2): sir2+ (wild_type, Overexpression, microscopy) PMID:28139976
